Organism: Schizosaccharomyces pombe
Source: Gene Ontology annotations
Aspect: molecular function
Evidence codes: IBA biological aspect of ancestor; IDA direct assay

Genes annotated directly (4):
- ani1 (FKBP-type peptidyl-prolyl cis-trans isomerase): enables, IDA PMID:36423630
- pol5 (DNA-directed DNA polymerase Pol5): enables, IDA PMID:16816948; IBA
- pac1 (double-strand-specific ribonuclease Pac1): enables, IDA PMID:34352089
- rrn5 (RNA polymerase I upstream activation factor complex subunit Rrn5): enables, IDA (part of transcription initiation at RNA polymerase I promoter) PMID:12490702; IBA

Further genes annotated to more specific terms (3):
- reb1 (RNA polymerase I transcription termination factor/ RNA polymerase II transcription factor Reb1)
- sap1 (switch-activating protein Sap1)
- sfc6 (transcription factor TFIIIC subunit Sfc6)

GO term: rDNA binding
Binding to a DNA sequence encoding a ribosomal RNA.
Identifier: GO:0000182
Synonyms: ribosomal DNA binding
Parent terms: is a sequence-specific double-stranded DNA binding
Child terms with annotated genes: rDNA spacer replication fork barrier binding (2); 5S rDNA binding (1)
